Compound: upadacitinib
Species: Homo sapiens
Database: Probes & Drugs

Targets (23):
- ALK (ALK receptor tyrosine kinase): biochemical pActivity 5.26
- RPS6KA3 (ribosomal protein S6 kinase A3): biochemical pActivity 5.02
- PRKCQ (protein kinase C theta): biochemical pActivity 5.29
- AURKB (aurora kinase B): biochemical pActivity 5.26
- ROCK2 (Rho associated coiled-coil containing protein kinase 2): biochemical pActivity 6.38
- PRKAA1 (protein kinase AMP-activated catalytic subunit alpha 1): biochemical pActivity 5.35
- RET (ret proto-oncogene): biochemical pActivity 5.62
- LCK (LCK proto-oncogene, Src family tyrosine kinase): biochemical pActivity 5.0
- JAK2 (Janus kinase 2): inhibitor; biochemical pActivity 6.92; cellular pActivity 7.72
- GRK5 (G protein-coupled receptor kinase 5): biochemical pActivity 5.1
- ROCK1 (Rho associated coiled-coil containing protein kinase 1): biochemical pActivity 6.04
- TYK2 (tyrosine kinase 2): inhibitor; biochemical pActivity 5.33; cellular pActivity 5.45; drug target
- JAK1 (Janus kinase 1): inhibitor; biochemical pActivity 7.94; cellular pActivity 7.9
- GAK (cyclin G associated kinase): biochemical pActivity 5.66
- STK16 (serine/threonine kinase 16): biochemical pActivity 5.01
- JAK3 (Janus kinase 3): inhibitor; biochemical pActivity 5.64; cellular pActivity 7.46
- AAK1 (AP2 associated kinase 1): biochemical pActivity 5.0
- LTK (leukocyte receptor tyrosine kinase): biochemical pActivity 5.57
- CAMK1D (calcium/calmodulin dependent protein kinase ID): biochemical pActivity 5.64
- TNK2 (tyrosine kinase non receptor 2): biochemical pActivity 5.29
- AURKA (aurora kinase A): biochemical pActivity 5.35
- KDR (kinase insert domain receptor): biochemical pActivity 5.82
- FGFR1 (fibroblast growth factor receptor 1): biochemical pActivity 5.32
